Organism: Homo sapiens
Source: Enrichr library BioPlex 2017
Set type: proteins that physically interact with the named protein or belong to its complex
Resource: http://bioplex.hms.harvard.edu/

Genes (14):
- BAHCC1 (BAH domain and coiled-coil containing 1)
- CDCA4 (cell division cycle associated 4)
- DOCK8 (dedicator of cytokinesis 8)
- EBF3 (EBF transcription factor 3)
- GEMIN8 (gem nuclear organelle associated protein 8)
- METTL2A (methyltransferase 2A, tRNA N3-cytidine)
- MS4A7 (membrane spanning 4-domains A7)
- MTRES1 (mitochondrial transcription rescue factor 1)
- RNF19B (ring finger protein 19B)
- RPS27A (ribosomal protein S27a)
- SETD2 (SET domain containing 2, histone lysine methyltransferase)
- SUPT5H (SPT5 homolog, DSIF elongation factor subunit)
- UBTF (upstream binding transcription factor)
- ZDHHC19 (zDHHC palmitoyltransferase 19)

Gene set: CPNE7
